Organism: Saccharomyces cerevisiae S288C
Source: Gene Ontology annotations
Aspect: molecular function
Evidence codes: IDA direct assay; IEA electronic annotation

Genes annotated directly (2):
- EEB1 (medium-chain fatty acid ethyl ester synthase/esterase): enables, IDA PMID:16361250; IEA
- EHT1 (medium-chain fatty acid ethyl ester synthase/esterase): enables, IDA PMID:16361250; IEA

Further genes annotated to more specific terms (2):
- MGL2 (putative carboxylic ester hydrolase)
- EAT1 (putative hydrolase)

GO term: short-chain carboxylesterase activity
Catalysis of the reaction: a carboxylic ester + H2O = an alcohol + a carboxylic anion, where the carboxylic chain has 8 or fewer carbon atoms.
Identifier: GO:0034338
Parent terms: is a carboxylic ester hydrolase activity
Child terms with annotated genes: acetylesterase activity (4)
